# FLT1 (fms related receptor tyrosine kinase 1)

Organism: Homo sapiens
Source: KEA3, Cheng.PPI library
Content: binding partners compiled by Cheng and colleagues

Interacting proteins (24):
ATR, CBL, CRK, CTNNB1, FYN, GRB2, KDR, LDLR, NCK1, NRP1, NRP2, PGF, PIK3R1, PLCG1, PLCG2, PTK2, PTK2B, PTPN11, SHC1, STAT1, STAT3, VEGFA, VEGFB, YES1
